# Lower thoracic kyphosis

Organism: Homo sapiens
Source: Human Phenotype Ontology gene annotations

Over curvature of the lower thoracic region, leading to a round back or if sever to a hump.

Genes with this phenotype in their diseases (1):
- NPR2 (natriuretic peptide receptor 2): acromesomelic dysplasia 1, Maroteaux type (OMIM:602875)

Identifier: HP:0004633
Synonyms: Round mid-back
Parent terms: is a Thoracic kyphosis
